Organism: Homo sapiens
Source: DSigDB
Evidence: kinase inhibitor profiling, Kinome Scan panel

Targets (19):
- RAF1 (Raf-1 proto-oncogene, serine/threonine kinase): Kd 980.0 nM
- GAK (cyclin G associated kinase): Kd 19.0 nM
- CSNK1E (casein kinase 1 epsilon): Kd 100.0 nM
- BRAF (B-Raf proto-oncogene, serine/threonine kinase): Kd 530.0 nM; Kd 710.0 nM
- CDC42BPG (CDC42 binding protein kinase gamma): Kd 400.0 nM
- MAPK14 (mitogen-activated protein kinase 14): Kd 12.0 nM
- CSNK1D (casein kinase 1 delta): Kd 37.0 nM
- RPS6KA6 (ribosomal protein S6 kinase A6): Kd 250.0 nM
- RIPK2 (receptor interacting serine/threonine kinase 2): Kd 24.0 nM
- MAPK10 (mitogen-activated protein kinase 10): Kd 35.0 nM
- CIT (citron rho-interacting serine/threonine kinase): Kd 420.0 nM
- MAPK11 (mitogen-activated protein kinase 11): Kd 70.0 nM
- MAPK9 (mitogen-activated protein kinase 9): Kd 130.0 nM
- NLK (nemo like kinase): Kd 25.0 nM
- DDR1 (discoidin domain receptor tyrosine kinase 1): Kd 1000.0 nM
- CSNK1A1 (casein kinase 1 alpha 1): Kd 75.0 nM
- RPS6KA1 (ribosomal protein S6 kinase A1): Kd 320.0 nM
- TNIK (TRAF2 and NCK interacting kinase): Kd 820.0 nM
- EGFR (epidermal growth factor receptor): Kd 710.0 nM; Kd 340.0 nM

Compound: SB-203580
